Structure: trunk somite (part 1 of 2)
Species: Mus musculus
Database: Alliance of Genome Resources curated wild-type expression
Identifier: EMAPA:16184
Parent terms: is a somite; part of trunk paraxial mesenchyme
Child terms with annotated genes: somite 05 (17); somite 06 (12); somite 07 (9); somite 08 (6); somite 09 (8); somite 10 (9); somite 11 (11); somite 12 (13); somite 13 (9); somite 14 (6); somite 15 (5); somite 16 (5); somite 17 (5); somite 18 (4); somite 19 (4); somite 20 (5); somite 21 (5); somite 22 (5); somite 23 (4); somite 24 (3); somite 25 (3); somite 26 (3); somite 27 (3); somite 28 (3); somite 29 (2); somite 30 (2); trunk dermomyotome (145); trunk sclerotome (66)
Aspect: anatomical structure

Genes expressed here (526):
- Sox6: (TS17, RNA in situ) PMID:20059953; (TS19, RNA in situ) PMID:20059953
- Xab2: (TS19, RNA in situ) PMID:20059953; (TS17, RNA in situ) PMID:20059953
- Irx1: (TS19, RNA in situ) PMID:20059953; (TS17, RNA in situ) PMID:20059953; 1 more
- Rbm38: (TS19, RNA in situ) PMID:20059953; (TS17, RNA in situ) PMID:20059953
- Atf6: (TS19, RT-PCR) PMID:16452489
- Myl4: (TS19, RNA in situ) PMID:8404542
- Sh3bgr: (TS15, RNA in situ) PMID:12466855
- Nxn: (TS17, RNA in situ) PMID:9119370; (TS15, RNA in situ) PMID:9119370
- Nop2 (NOP2 nucleolar protein): (TS17, RNA in situ) PMID:20059953; (TS15, RNA in situ) PMID:20059953; 1 more
- Tbx18 (T-box18): (TS16, RNA in situ) PMID:15469977; (TS15, RNA in situ) PMID:16412699; 1 more
- Arx: (TS18, RNA in situ) PMID:9256348; (TS16, RNA in situ) PMID:9256348; 1 more
- Eya2: (TS17, RNA in situ) PMID:20059953; (TS19, RNA in situ) PMID:20059953
- Vav1: (TS19, RNA in situ) PMID:20059953
- Prdm1: (TS19, RNA in situ) PMID:20059953; (TS17, RNA in situ) PMID:20059953
- Zic3: (TS14, RNA in situ) PMID:11959836
- Asap1: (TS19, RNA in situ) PMID:20059953; (TS17, RNA in situ) PMID:20059953
- Tfeb: (TS19, RNA in situ) PMID:20059953
- Zfp219: (TS19, RNA in situ) PMID:20059953
- Zfp276: (TS15, RNA in situ) PMID:20059953; (TS17, RNA in situ) PMID:20059953
- Dll1: (TS13, RNA in situ) PMID:7671806; (TS13, RNA in situ) PMID:9272948; 8 more
- Nhlh2 (nescient helix loop helix 2): (TS19, RNA in situ) PMID:20059953; (TS15, RNA in situ) PMID:20059953; 1 more
- Sim1: (TS19, RNA in situ) PMID:20059953; (TS15, RNA in situ) PMID:20059953; 1 more
- Tbx3: (TS19, RNA in situ) PMID:20059953; (TS15, RNA in situ) PMID:20059953; 1 more
- Rps10: (TS17, RNA in situ) PMID:20059953; (TS19, RNA in situ) PMID:20059953; 1 more
- Fgf7: (TS16, RNA in situ) PMID:8186145
- Myl1: (TS19, RNA in situ) PMID:8404542
- Myc: (TS19, RNA in situ) PMID:20059953; (TS15, RNA in situ) PMID:20059953; 1 more
- Lingo1: (TS17, RNA in situ) PMID:18297755
- Mir103-1: (TS17, RNA in situ) PMID:20558326
- Pbx2: (TS15, RNA in situ) PMID:20059953; (TS19, RNA in situ) PMID:20059953; 1 more
- Nck2: (TS17, knock-in reporter) PMID:12808099
- Map3k12: (TS19, RNA in situ) PMID:20059953; (TS17, RNA in situ) PMID:20059953
- Magel2: (TS13, RNA in situ) PMID:10915770
- Hoxa7: (TS15, RNA in situ) PMID:20059953; (TS17, RNA in situ) PMID:20059953; 1 more
- Flrt3: (TS17, RNA in situ) PMID:16872596; (TS15, RNA in situ) PMID:16872596; 1 more
- Id3: (TS17, RNA in situ) PMID:20059953; (TS15, RNA in situ) PMID:20059953; 1 more
- En1: (TS15, immunohistochemistry) PMID:7925010; (TS17, RNA in situ) PMID:10518499; 4 more
- Sertad2: (TS19, RNA in situ) PMID:20059953
- Tox: (TS19, RNA in situ) PMID:20059953
- Hoxa1: (TS19, RNA in situ) PMID:20059953; (TS15, RNA in situ) PMID:20059953; 2 more
- Trpc7: (TS19, RNA in situ) PMID:20059953
- Notch1 (notch 1): (TS13, RNA in situ) PMID:1426644; (TS13, RNA in situ) PMID:8892234; 3 more
- Tenm3: (TS15, RNA in situ) PMID:12915301; (TS17, RNA in situ) PMID:12915301
- Ndufb11: (TS15, RNA in situ) PMID:16962385; (TS17, RNA in situ) PMID:16962385
- Col2a1: (TS16, RNA in situ) PMID:10556064; (TS18, RNA in situ) PMID:8204907; 1 more
- Pdlim4: (TS15, RNA in situ) PMID:20059953; (TS17, RNA in situ) PMID:20059953; 1 more
- Tcf7: (TS15, RNA in situ) PMID:20059953; (TS17, RNA in situ) PMID:20059953; 1 more
- Tcf15: (TS17, RNA in situ) PMID:7729571; (TS17, RNA in situ) PMID:10208749; 2 more
- Adgrg6: (TS19, knock-in reporter) PMID:21124978; (TS18, RNA in situ) PMID:15189448; 2 more
- Etv6: (TS15, RNA in situ) PMID:20059953; (TS19, RNA in situ) PMID:20059953; 1 more
- Cav1: (TS15, RT-PCR) PMID:12781685
- Mybbp1a (MYB binding protein (P160) 1a): (TS19, RNA in situ) PMID:20059953; (TS17, RNA in situ) PMID:20059953
- Lss: (TS15, RNA in situ) PMID:12466855
- Sf3b4: (TS16, RNA in situ) PMID:9097020; (TS18, RNA in situ) PMID:9097020
- Adss1 (adenylosuccinate synthase 1): (TS15, RNA in situ) PMID:8798436
- Foxo1: (TS15, RNA in situ) PMID:20059953; (TS19, RNA in situ) PMID:20059953
- Nefl: (TS17, RNA in situ) PMID:12620991
- Gal: (TS17, immunohistochemistry) PMID:19263439
- Sall1: (TS15, RNA in situ) PMID:14613977; (TS12, RNA in situ) PMID:11231076
- Ccdc88a: (TS19, RNA in situ) PMID:15882442; (TS17, RNA in situ) PMID:15882442
- Hoxc9: (TS17, RNA in situ) PMID:11335109; (TS18, RNA in situ) PMID:7768176
- Zbtb1: (TS19, RNA in situ) PMID:20059953
- Zfp113: (TS19, RNA in situ) PMID:20059953
- Dll3: (TS15, RNA in situ) PMID:9662403; (TS15, RNA in situ) PMID:16412699; 2 more
- Daam2 (dishevelled associated activator of morphogenesis 2): (TS17, RNA in situ) PMID:15533824; (TS12, RNA in situ) PMID:15533824; 1 more
- Ago1: (TS19, RNA in situ) PMID:16036130
- Hes1 (hes family bHLH transcription factor 1): (TS17, RNA in situ) PMID:20059953; (TS15, RNA in situ) PMID:8892234
- Shisa2: (TS19, RNA in situ) PMID:16773659; (TS15, RNA in situ) PMID:16773659
- Baz2a: (TS15, RT-PCR) PMID:12781685
- Uhrf1 (ubiquitin-like, containing PHD and RING finger domains, 1): (TS17, RNA in situ) PMID:20059953; (TS15, RNA in situ) PMID:20059953; 1 more
- Neurod1: (TS17, RNA in situ) PMID:20059953; (TS19, RNA in situ) PMID:20059953
- Pcgf6: (TS15, RNA in situ) PMID:20059953; (TS17, RNA in situ) PMID:20059953
- Zfp385a: (TS15, knock-in reporter) PMID:10585558
- Pitx3 (paired-like homeodomain transcription factor 3): (TS19, RNA in situ) PMID:20059953; (TS17, RNA in situ) PMID:20059953
- Meis2: (TS19, RNA in situ) PMID:20059953; (TS17, RNA in situ) PMID:20059953; 1 more
- Tcf7l1: (TS17, RNA in situ) PMID:20059953; (TS15, RNA in situ) PMID:20059953; 1 more
- Hunk: (TS15, RNA in situ) PMID:12466855
- Zic1: (TS16, RNA in situ) PMID:18003640; (TS15, RNA in situ) PMID:18003640
- Mlxipl: (TS19, RNA in situ) PMID:20059953; (TS17, RNA in situ) PMID:20059953; 1 more
- Peg3: (TS15, RNA in situ) PMID:20059953; (TS17, RNA in situ) PMID:20059953; 1 more
- Gpc4: (TS16, RNA in situ) PMID:15830372; (TS17, RNA in situ) PMID:15830372
- Asb3: (TS19, RNA in situ) PMID:20059953
- Hoxc6: (TS19, RNA in situ) PMID:20059953; (TS17, RNA in situ) PMID:20059953; 2 more
- Smarce1: (TS15, RNA in situ) PMID:20059953; (TS19, RNA in situ) PMID:20059953; 1 more
- Mef2d: (TS17, RNA in situ) PMID:20059953; (TS15, RNA in situ) PMID:20059953; 1 more
- Sec14l2: (TS19, RNA in situ) PMID:20059953
- Htr2b: (TS15, immunohistochemistry) PMID:9165122; (TS13, immunohistochemistry) PMID:9165122
- Polr1a: (TS19, RNA in situ) PMID:20059953; (TS15, RNA in situ) PMID:20059953; 1 more
- Tcea3: (TS15, RNA in situ) PMID:19658189; (TS17, RNA in situ) PMID:19658189
- Dact2: (TS14, RNA in situ) PMID:16881060
- Srebf2: (TS15, RNA in situ) PMID:20059953; (TS17, RNA in situ) PMID:20059953; 1 more
- Zfp462: (TS17, RNA in situ) PMID:20059953; (TS19, RNA in situ) PMID:20059953; 1 more
- Ebf1: (TS19, RNA in situ) PMID:20059953; (TS17, RNA in situ) PMID:20059953
- Ebf2: (TS19, RNA in situ) PMID:20059953; (TS15, RNA in situ) PMID:20059953; 1 more
- Med30: (TS19, RNA in situ) PMID:20059953
- Foxp4: (TS19, RNA in situ) PMID:20059953; (TS17, RNA in situ) PMID:20059953; 1 more
- Dact3: (TS14, RNA in situ) PMID:16881060; (TS17, RNA in situ) PMID:16881060
- Tle3: (TS15, RNA in situ) PMID:8892234
- Smad2: (TS15, immunohistochemistry) PMID:12799085; (TS13, immunohistochemistry) PMID:12799085; 1 more
- Crabp1: (TS13, RNA in situ) PMID:1849812; (TS14, immunohistochemistry) PMID:1966832; 1 more
- Pax9: (TS19, RNA in situ) PMID:20059953; (TS15, RNA in situ) PMID:10804169; 4 more
- Smad3: (TS19, RNA in situ) PMID:20059953
- Tenm4: (TS13, RNA in situ) PMID:12915301; (TS15, RNA in situ) PMID:12915301; 1 more
- Pou3f4 (POU domain, class 3, transcription factor 4): (TS19, RNA in situ) PMID:20059953
- Fgfr2: (TS12, RNA in situ) PMID:1667382; (TS13, RNA in situ) PMID:8393815
- Rbpj: (TS19, RNA in situ) PMID:20059953; (TS13, immunohistochemistry) PMID:9102301; 2 more
- Maml1: (TS17, RNA in situ) PMID:15019995; (TS15, RNA in situ) PMID:15019995
- Meox1: (TS15, RNA in situ) PMID:8565855; (TS15, RNA in situ) PMID:10906448; 11 more
- Dnm3os (dynamin 3, opposite strand): (TS15, RNA in situ) PMID:15885504; (TS19, RNA in situ) PMID:15885504
- Arl4a: (TS15, RT-PCR) PMID:12781685
- Pcsk5: (TS17, RNA in situ) PMID:16354705; (TS19, RNA in situ) PMID:16354705
- Lef1: (TS19, RNA in situ) PMID:20059953; (TS17, RNA in situ) PMID:20059953; 1 more
- Lgals1: (TS17, RNA in situ) PMID:19712265; (TS16, RNA in situ) PMID:19712265
- Lrrtm4: (TS18, RNA in situ) PMID:16860615
- Satb1: (TS17, RNA in situ) PMID:20059953
- Slain1: (TS15, RNA in situ) PMID:16546155
- Plagl2: (TS17, RNA in situ) PMID:20059953; (TS19, RNA in situ) PMID:20059953
- Kif13a: (TS17, RNA in situ) PMID:11374900
- Zfp398: (TS15, RNA in situ) PMID:20059953; (TS17, RNA in situ) PMID:20059953; 1 more
- Mms19: (TS19, RNA in situ) PMID:20059953
- Tdp2: (TS19, RNA in situ) PMID:20059953
- Ezh1: (TS15, RT-PCR) PMID:12781685
- Ipmk: (TS15, RNA in situ) PMID:15939867
- Tes: (TS15, knock-in reporter) PMID:17937400
- Foxn2: (TS19, RNA in situ) PMID:12351180
- Eed: (TS17, RNA in situ) PMID:20059953
- Cnot9: (TS19, RNA in situ) PMID:20059953; (TS17, RNA in situ) PMID:20059953
- Lmo4 (LIM domain only 4): (TS19, RNA in situ) PMID:20059953; (TS17, RNA in situ) PMID:20059953; 1 more
- Abcc1: (TS15, RNA in situ) PMID:12466855
- Reep6: (TS17, RNA in situ) PMID:17576135
- Cited1: (TS13, RNA in situ) PMID:9533950; (TS15, RNA in situ) PMID:9533950; 2 more
- Foxc1: (TS15, RNA in situ) PMID:20059953; (TS19, RNA in situ) PMID:20059953; 2 more
- Armcx2: (TS15, RNA in situ) PMID:15759267; (TS17, RNA in situ) PMID:15759267
- Mnt: (TS17, RNA in situ) PMID:20059953; (TS19, RNA in situ) PMID:20059953
- Gadd45b: (TS17, RNA in situ) PMID:21843656; (TS14, RNA in situ) PMID:21843656
- Hif1a: (TS15, RNA in situ) PMID:20059953; (TS17, RNA in situ) PMID:20059953
- Myf5: (TS16, RT-PCR) PMID:7956819; (TS19, RNA in situ) PMID:20059953; 13 more
- Sin3b (transcriptional regulator, SIN3B (yeast)): (TS15, RT-PCR) PMID:12781685; (TS19, RNA in situ) PMID:20059953
- Capn6: (TS17, RNA in situ) PMID:17210638; (TS19, RNA in situ) PMID:10559499
- Ctf1: (TS15, immunohistochemistry) PMID:8625793
- Ndn: (TS15, RNA in situ) PMID:20059953; (TS17, RNA in situ) PMID:20059953; 1 more
- Cer1: (TS14, RNA in situ) PMID:9600941; (TS12, RNA in situ) PMID:10208746; 2 more
- Lrrn1: (TS17, RNA in situ) PMID:12923295
- Hmgn2: (TS19, RNA in situ) PMID:20059953; (TS17, RNA in situ) PMID:20059953
- Uncx: (TS14, RNA in situ) PMID:10545229; (TS16, RNA in situ) PMID:15469977; 9 more
- E2f7: (TS17, RNA in situ) PMID:20059953
- Nelfa: (TS19, RNA in situ) PMID:20059953
- Fgfr1: (TS13, RNA in situ) PMID:1321062; (TS18, RNA in situ) PMID:1321062; 2 more
- Klf3 (Kruppel-like transcription factor 3 (basic)): (TS17, RNA in situ) PMID:20059953; (TS19, RNA in situ) PMID:20059953; 1 more
- Fgf8: (TS17, RNA in situ) PMID:10079236; (TS14, RNA in situ) PMID:7768185; 2 more
- Hes2: (TS19, RNA in situ) PMID:20059953; (TS17, RNA in situ) PMID:20059953
- Ruvbl1: (TS15, RNA in situ) PMID:20059953; (TS17, RNA in situ) PMID:20059953; 1 more
- Celf1: (TS18, knock-in reporter) PMID:17130239; (TS16, knock-in reporter) PMID:17130239
- Smad1 (SMAD family member 1): (TS17, RNA in situ) PMID:20059953; (TS15, RNA in situ) PMID:20059953
- Zfp281: (TS19, RNA in situ) PMID:20059953
- Pias1: (TS17, RNA in situ) PMID:20059953; (TS19, RNA in situ) PMID:20059953
- Pknox1: (TS15, RNA in situ) PMID:20059953; (TS17, RNA in situ) PMID:20059953; 1 more
- Ifrd2: (TS15, RNA in situ) PMID:9722946
- Barx2: (TS17, RNA in situ) PMID:20059953
- Dnmt1: (TS19, RNA in situ) PMID:20059953; (TS17, RNA in situ) PMID:20059953; 1 more
- Sulf2: (TS17, RNA in situ) PMID:17116694
- Yeats4: (TS19, RNA in situ) PMID:20059953
- Gnasas1: (TS17, RNA in situ) PMID:11118888
- Plxdc2: (TS15, knock-in reporter) PMID:17280871
- Meis1: (TS19, RNA in situ) PMID:20059953; (TS17, RNA in situ) PMID:20059953; 1 more
- Neo1 (neogenin): (TS19, RNA in situ) PMID:9441666
- Pax3: (TS15, knock-in reporter) PMID:22129828; (TS19, immunohistochemistry) PMID:22187527; 24 more
- Mthfd2: (TS15, RNA in situ) PMID:15342116
- Sall3: (TS19, RNA in situ) PMID:20059953
- Hoxc8 (homeobox C8): (TS15, RNA in situ) PMID:20059953; (TS17, RNA in situ) PMID:20059953; 2 more
- Gfpt1: (TS15, RT-PCR) PMID:12781685
- Prrx1: (TS15, RNA in situ) PMID:20059953; (TS17, RNA in situ) PMID:20059953; 1 more
- Pbx1: (TS19, RNA in situ) PMID:20059953
- Dact1: (TS15, RNA in situ) PMID:16278878; (TS14, RNA in situ) PMID:16219036; 1 more
- Phf12: (TS17, RNA in situ) PMID:20059953; (TS19, RNA in situ) PMID:20059953; 1 more
- Cthrc1: (TS17, RNA in situ) PMID:16678498; (TS15, RNA in situ) PMID:16678498
- Kit: (TS19, RNA in situ) PMID:7536655
- Nfil3: (TS17, RNA in situ) PMID:20059953; (TS15, RNA in situ) PMID:20059953; 1 more
- Ncor2: (TS19, RNA in situ) PMID:20059953; (TS15, RNA in situ) PMID:20059953; 1 more
- Gjc1: (TS15, knock-in reporter) PMID:10903175
- Hoxb4 (homeobox B4): (TS16, RNA in situ) PMID:10559481; (TS17, immunohistochemistry) PMID:12736215; 1 more
- Rfesd: (TS18, immunohistochemistry) PMID:17049929
- Pdgfc: (TS15, RNA in situ) PMID:11744381
- Smarca4: (TS17, RNA in situ) PMID:20059953; (TS15, RNA in situ) PMID:20059953
- Med4: (TS19, RNA in situ) PMID:20059953; (TS17, RNA in situ) PMID:20059953
- Hoxb3: (TS17, RNA in situ) PMID:36041259
- Aplnr: (TS12, RNA in situ) PMID:10473142; (TS15, RNA in situ) PMID:10473142; 1 more
- Tgfb2: (TS15, RNA in situ) PMID:8565825; (TS17, RNA in situ) PMID:1373953; 1 more
- Lbx1: (TS15, RNA in situ) PMID:10079225; (TS17, RNA in situ) PMID:35618666; 1 more
- Zfp11: (TS19, RNA in situ) PMID:20059953
- Nrk: (TS19, RNA in situ) PMID:10559491
- Tmtc3 (transmembrane and tetratricopeptide repeat containing 3): (TS17, knock-in reporter) PMID:21956870
- Jarid2 (jumonji and AT-rich interaction domain containing 2): (TS19, RNA in situ) PMID:20059953
- Klf5: (TS18, RNA in situ) PMID:17576135
- Klf7: (TS19, RNA in situ) PMID:20059953; (TS17, RNA in situ) PMID:20059953
- Tle2 (transducin-like enhancer of split 2): (TS19, RNA in situ) PMID:20059953
- Dusp6: (TS17, RNA in situ) PMID:11960712; (TS15, RNA in situ) PMID:11960712; 1 more
- Hoxa5: (TS14, RNA in situ) PMID:2891502; (TS15, RNA in situ) PMID:2891502; 3 more
- Plrg1 (pleiotropic regulator 1): (TS17, RNA in situ) PMID:20059953; (TS19, RNA in situ) PMID:20059953
- Neurod6: (TS19, RNA in situ) PMID:20059953; (TS17, RNA in situ) PMID:20059953
- Mir206: (TS19, RNA in situ) PMID:16566924
- Ago2: (TS19, RNA in situ) PMID:16036130
- Mef2c: (TS19, RNA in situ) PMID:9778514; (TS19, RNA in situ) PMID:20059953; 2 more
- Ago3: (TS19, RNA in situ) PMID:16036130
- Zbtb18: (TS17, RNA in situ) PMID:20059953; (TS19, RNA in situ) PMID:20059953; 1 more
- Neurod4 (neurogenic differentiation 4): (TS19, RNA in situ) PMID:20059953; (TS17, RNA in situ) PMID:20059953
- Yaf2: (TS19, RNA in situ) PMID:20059953
- Lrrtm3: (TS14, RNA in situ) PMID:16860615; (TS12, RNA in situ) PMID:16860615
- Pdgfa: (TS15, RNA in situ) PMID:11060232; (TS17, RNA in situ) PMID:11060232; 1 more
- Phtf1: (TS19, RNA in situ) PMID:20059953; (TS17, RNA in situ) PMID:20059953
- Rfx6: (TS19, RNA in situ) PMID:20059953
- Epha7 (Eph receptor A7): (TS14, RNA in situ) PMID:8806819; (TS15, RNA in situ) PMID:8806819; 2 more
- Nfkbib: (TS19, RNA in situ) PMID:20059953
- Tbx2 (T-box 2): (TS17, RNA in situ) PMID:20059953; (TS19, RNA in situ) PMID:20059953
- Arid5b: (TS14, RNA in situ) PMID:11404092; (TS13, RNA in situ) PMID:11404092
- Mkx: (TS17, RNA in situ) PMID:20059953; (TS15, RNA in situ) PMID:20059953; 2 more
- Cops5: (TS19, RNA in situ) PMID:20059953; (TS15, RNA in situ) PMID:20059953; 1 more
- Met: (TS16, RNA in situ) PMID:8681797; (TS18, RNA in situ) PMID:8681797; 1 more
- Lmx1b (LIM homeobox transcription factor 1 beta): (TS19, RNA in situ) PMID:20059953; (TS17, RNA in situ) PMID:20059953
- Wdr62: (TS19, RNA in situ) PMID:20729831
- Creb5: (TS19, RNA in situ) PMID:20059953
- Phf8: (TS17, RNA in situ) PMID:20059953; (TS15, RNA in situ) PMID:20059953; 1 more
- Septin3: (TS17, RNA in situ) PMID:10446280
- Mtpn: (TS17, RNA in situ) PMID:20059953
- Isl1 (ISL1 transcription factor, LIM/homeodomain): (TS17, RNA in situ) PMID:20059953; (TS19, RNA in situ) PMID:20059953; 1 more
- App: (TS15, RNA in situ) PMID:12466855
- Ndrg1: (TS17, RNA in situ) PMID:10381566
- Nog: (TS16, RNA in situ) PMID:9585504
- Rarg: (TS19, RNA in situ) PMID:2161730
- Ruvbl2: (TS19, RNA in situ) PMID:20059953; (TS15, RNA in situ) PMID:20059953; 1 more
- Dusp22: (TS17, RNA in situ) PMID:12138158
- Foxd1: (TS15, RNA in situ) PMID:20059953; (TS17, RNA in situ) PMID:20059953; 1 more
- Strap: (TS19, RNA in situ) PMID:20059953; (TS15, RNA in situ) PMID:20059953; 1 more
- Hgf: (TS19, immunohistochemistry) PMID:22187527
- Meox2: (TS15, RNA in situ) PMID:20059953; (TS17, RNA in situ) PMID:20059953; 2 more
- Myog: (TS19, RNA in situ) PMID:10208749; (TS19, RNA in situ) PMID:10898959; 29 more
- Kremen2: (TS17, RNA in situ) PMID:12421700
- Zfp322a: (TS19, RNA in situ) PMID:20059953; (TS17, RNA in situ) PMID:20059953
- Hipk2 (homeodomain interacting protein kinase 2): (TS15, RNA in situ) PMID:16537918
- Fat1: (TS15, RNA in situ) PMID:10741417; (TS14, RNA in situ) PMID:10741417; 1 more
- Yy1: (TS17, RNA in situ) PMID:20059953; (TS19, RT-PCR) PMID:16452489; 1 more
- Lcor: (TS19, RNA in situ) PMID:20059953
- Chd4: (TS17, RNA in situ) PMID:20059953; (TS19, RNA in situ) PMID:20059953
- Six2: (TS17, immunohistochemistry) PMID:9551859; (TS19, RNA in situ) PMID:7720577
- Hoxb8: (TS14, knock-in reporter) PMID:11959827; (TS14, RNA in situ) PMID:7915198; 2 more
- Tshz2: (TS17, RNA in situ) PMID:10704881
- Hspa5: (TS19, northern) PMID:16452489
- Ubtf: (TS17, RNA in situ) PMID:20059953; (TS19, RNA in situ) PMID:20059953
- Nav2 (neuron navigator 2): (TS19, RNA in situ) PMID:15158073
- Heyl: (TS17, RNA in situ) PMID:20059953; (TS19, RNA in situ) PMID:20059953; 1 more
- Rcor2: (TS17, RNA in situ) PMID:20059953; (TS19, RNA in situ) PMID:20059953; 1 more
- Gli3: (TS17, RNA in situ) PMID:20059953; (TS19, RNA in situ) PMID:20059953
- Gata3: (TS16, RNA in situ) PMID:7956841
- Notch2: (TS15, RNA in situ) PMID:20059953; (TS19, RNA in situ) PMID:20059953; 1 more
- Fscn1 (fascin actin-bundling protein 1): (TS17, RNA in situ) PMID:15465486; (TS15, RNA in situ) PMID:15465486; 1 more
- Psmc3: (TS19, RNA in situ) PMID:20059953; (TS15, RNA in situ) PMID:20059953; 1 more
- Ddx6: (TS17, RNA in situ) PMID:15979417
- Cited4: (TS17, RNA in situ) PMID:20059953
- Hmga2: (TS19, RNA in situ) PMID:20059953; (TS17, RNA in situ) PMID:20059953; 1 more
- Twist2: (TS15, RNA in situ) PMID:20059953; (TS17, RNA in situ) PMID:20059953
- Fgf4: (TS19, RNA in situ) PMID:1618140; (TS16, RNA in situ) PMID:1618140; 5 more
- Pax7 (paired box 7): (TS15, RNA in situ) PMID:10079229; (TS15, RNA in situ) PMID:20059953; 2 more
- Dmrt2: (TS19, RNA in situ) PMID:20059953; (TS15, RNA in situ) PMID:12609607; 4 more
- Crim1: (TS14, RNA in situ) PMID:10642437; (TS18, RNA in situ) PMID:10642437
- Ntn1: (TS15, RNA in situ) PMID:9545534; (TS15, RNA in situ) PMID:9226455
- Selenop: (TS15, RNA in situ) PMID:12781685; (TS15, RNA in situ) PMID:22008794; 1 more
- Ankrd2: (TS17, RNA in situ) PMID:20059953; (TS15, RNA in situ) PMID:20059953; 1 more
- Igsf5: (TS15, RNA in situ) PMID:12466855
- Hjv: (TS15, RNA in situ) PMID:14678836; (TS17, RNA in situ) PMID:14678836
- Polr2b: (TS17, RNA in situ) PMID:20059953; (TS19, RNA in situ) PMID:20059953
- Hes6: (TS15, RNA in situ) PMID:20059953; (TS19, RNA in situ) PMID:10906477; 3 more
- Nbl1: (TS13, RNA in situ) PMID:10208746
- Tead2: (TS17, RNA in situ) PMID:20059953; (TS15, RNA in situ) PMID:20059953; 1 more
- Srsf10: (TS17, RNA in situ) PMID:20059953; (TS19, RNA in situ) PMID:20059953; 1 more
- Pdlim1: (TS17, RNA in situ) PMID:20059953; (TS19, RNA in situ) PMID:20059953
- Abi3bp: (TS15, RNA in situ) PMID:12644598
- Spry2: (TS16, RNA in situ) PMID:11960706; (TS17, RNA in situ) PMID:10498682
- Vtn: (TS15, RNA in situ) PMID:22008794
- Hoxb1 (homeobox B1): (TS14, RNA in situ) PMID:1673098
- Foxc2: (TS15, RNA in situ) PMID:10364424; (TS15, RNA in situ) PMID:20059953; 4 more
- Gpx4: (TS19, RNA in situ) PMID:16458079
- Fst (follistatin): (TS15, RNA in situ) PMID:7600958; (TS13, RNA in situ) PMID:24514266
